Set: BJAB_cell
Species: Homo sapiens
Database: Enrichr library Jensen TISSUES
Set type: genes or proteins expressed in a tissue or cell type
Resource: http://tissues.jensenlab.org/

Genes (10):
- RASSF6 (Ras association domain family member 6)
- FAS (Fas cell surface death receptor)
- ARGLU1 (arginine and glutamate rich 1)
- TMEM176A (transmembrane protein 176A)
- AP5M1 (adaptor related protein complex 5 subunit mu 1)
- CASP8 (caspase 8)
- PIK3AP1 (phosphoinositide-3-kinase adaptor protein 1)
- FADD (Fas associated via death domain)
- MS4A6A (membrane spanning 4-domains A6A)
- MS4A8 (membrane spanning 4-domains A8)
